GO term: negative regulation of telomeric D-loop disassembly
Species: Xenopus tropicalis
Database: Gene Ontology annotations
Description: Any process that stops, prevents or reduces the frequency, rate or extent of telomeric D-loop disassembly.
Identifier: GO:1905839
Synonyms: down regulation of telomeric D-loop disassembly; down-regulation of telomeric D-loop disassembly; downregulation of telomeric D-loop disassembly
Parent terms: is a negative regulation of telomeric loop disassembly; is a regulation of telomeric D-loop disassembly
Regulates: negatively regulates telomeric D-loop disassembly
Aspect: biological process
Evidence codes: IBA biological aspect of ancestor

Genes annotated directly (2):
- terf2 (telomeric repeat binding factor 2): involved in, IBA
- terf1 (telomeric repeat binding factor (NIMA-interacting) 1): involved in, IBA
